pulmonary edema
Caenorhabditis elegans, Alliance of Genome Resources disease annotations

A respiratory failure that is characterized by the accumulation of fluid in the lung tissues causing disturbance of the gas exchange that may lead to respiratory failure.

Identifier: DOID:11396
Synonyms: Pulmonary Edemas; Wet Lung; Wet Lungs
Parent terms: is a respiratory failure
Evidence codes: IEA electronic annotation

Associated genes (7):
- adah-1 (adenosine deaminase): implicated via orthology, IEA based on Ada (Rno)
- sms-1 (Phosphatidylcholine:ceramide cholinephosphotransferase 1): marker via orthology, IEA based on Sgms1 (Rno)
- sms-2 (Phosphatidylcholine:ceramide cholinephosphotransferase 2): marker via orthology, IEA based on Sgms1 (Rno)
- srp-2 (Serpin domain-containing protein): implicated via orthology, IEA based on AGT (Hsa)
- srp-6 (Serpin domain-containing protein): implicated via orthology, IEA based on AGT (Hsa)
- srp-7 (Serpin domain-containing protein): implicated via orthology, IEA based on AGT (Hsa)
- srp-8 (Serpin domain-containing protein): implicated via orthology, IEA based on AGT (Hsa)
